Organism: Mus musculus
Source: Alliance of Genome Resources disease annotations
Evidence codes: IEA electronic annotation

Associated genes (1):
- Lama4 (laminin, alpha 4): implicated via orthology, IEA based on LAMA4 (Hsa)

Disease: dilated cardiomyopathy 1JJ
A dilated cardiomyopathy that has material basis in mutation in the LAMA4 gene on chromosome 6q21.
Identifier: DOID:0110438
Synonyms: CMD1JJ; LAMA4-RELATED CONDITION
Parent terms: is a autosomal dominant disease; is a dilated cardiomyopathy
